# Root Resorption

Organism: Homo sapiens
Source: Harmonizome dataset DisGeNET Gene-Disease Associations
Set type: disease
Association: gene-disease associations curated from genetic association studies
Measurement: genetic association by data aggregation from genome-wide association and other genetic association studies

Genes (40):
- CALCR (calcitonin receptor)
- IL1RN (interleukin 1 receptor antagonist)
- OPRM1 (opioid receptor mu 1)
- SPP1 (secreted phosphoprotein 1)
- ARG1 (arginase 1)
- TNFSF11 (TNF superfamily member 11)
- ADA2 (adenosine deaminase 2)
- P2RX7 (purinergic receptor P2X 7)
- GH1 (growth hormone 1)
- FAM20A (FAM20A golgi associated secretory pathway pseudokinase)
- BCL2 (BCL2 apoptosis regulator)
- IL1B (interleukin 1 beta)
- PTGS1 (prostaglandin-endoperoxide synthase 1)
- KRT14 (keratin 14)
- PTGS2 (prostaglandin-endoperoxide synthase 2)
- IL4 (interleukin 4)
- TNFRSF11B (TNF receptor superfamily member 11b)
- TNFRSF11A (TNF receptor superfamily member 11a)
- TNFRSF1A (TNF receptor superfamily member 1A)
- BMP2 (bone morphogenetic protein 2)
- HEBP1 (heme binding protein 1)
- IL6 (interleukin 6)
- SMIM10L2A (small integral membrane protein 10 like 2A)
- SLURP1 (secreted LY6/PLAUR domain containing 1)
- IFNG (interferon gamma)
- CSF2 (colony stimulating factor 2)
- NLN (neurolysin)
- CHRNA4 (cholinergic receptor nicotinic alpha 4 subunit)
- S100A7 (S100 calcium binding protein A7)
- MT-CO1 (mitochondrially encoded cytochrome c oxidase I)
- OPN4 (opsin 4)
- SMIM10L2B (small integral membrane protein 10 like 2B)
- IRF8 (interferon regulatory factor 8)
- HMGB1 (high mobility group box 1)
- IL1A (interleukin 1 alpha)
- TNF (tumor necrosis factor)
- MT-CO2 (mitochondrially encoded cytochrome c oxidase II)
- ARLN (allregulin)
- IL10 (interleukin 10)
- CALCA (calcitonin related polypeptide alpha)

Link: https://www.disgenet.org/browser/0/1/0/C0035851
